Organism: Homo sapiens
Source: Enrichr library Rare Diseases AutoRIF ARCHS4 Predictions
Set type: genes associated with a disease
Resource: https://amp.pharm.mssm.edu/geneshot/

Genes (200):
ACOD1, ACSL1, ADA2, ADGRE2, ADORA2A, ADPRH, AMPD3, AOAH, AP5B1, APOL3, APOL6, AQP9, ARAP1, ARHGAP30, BCL3, C1QC, C3AR1, CASP5, CCR1, CCR5, CCRL2, CD163, CD274, CD4, CD40,
CD48, CD53, CD68, CD80, CD86, CEBPB, CH507-9B2.1, CMPK2, CSK, CTSH, CTSS, CTSZ, CYBA, CYTH1, CYTH4, DHX58, DOCK2, DTX3L, DUSP5, EFHD2, EHD1, ELF4, ELL, EMILIN2, EPSTI1,
FCER1G, FCGR2B, FCGRT, FLVCR2, FMNL1, GBP1, GBP2, GMIP, GPR132, GPR84, GPSM3, GRAMD1A, GRN, HCK, HCLS1, HELZ2, HLA-A, HLA-B, HLA-DRB1, HLA-E, ICAM1, IFI30, IFI35, IFIH1, IFIT2,
IFIT3, IFNGR2, IL10RA, IL15RA, IL1RN, IL27, IL4R, IRF1, IRF5, IRF7, IRF9, ISG20, ITGAX, LACTB, LAP3, LAPTM5, LCP1, LCP2, LGALS9, LILRB1, LILRB2, LILRB3, LILRB4, LITAF, LYN,
MAN2B1, MAPKAPK2, MGAT1, MMP19, MOB3C, MSC, MX1, MX2, MYO1G, MYO9B, N4BP1, NCF1, NCF1C, NCF2, NCKAP1L, NFKB1, NFKB2, NFKBIE, NINJ1, NLRC5, NOD2, NPL, OAS1, OAS2, OASL,
OGFR, OSCAR, PARP10, PARP12, PARP14, PFKFB3, PIK3AP1, PIK3R5, PILRA, PIM3, PLAUR, PLEK, PLEKHO1, PLEKHO2, PML, PPP1R18, PRKCD, PSAP, PTPN1, PTPN6, RAPGEF1, RASSF5, RELB, RHOG, RIPK1,
RNF19B, RPS6KA1, RSAD2, RUNX3, SAMSN1, SBNO2, SECTM1, SH3BP1, SHFL, SIGLEC1, SIGLEC9, SLAMF1, SLAMF7, SLC15A3, SLC2A6, SLC43A2, SOCS1, SOD2, SPI1, SQOR, SRC, STAT5A, STAT6, STX11, STXBP2,
TAP1, TCIRG1, TEP1, THEMIS2, TICAM1, TLR2, TLR8, TNF, TNFAIP2, TNFAIP8, TNFRSF14, TNFRSF1B, TNIP1, TOM1, TRAF1, TRIM25, TSPAN33, TYMP, TYROBP, UNC93B1, VASP, VAV1, WIPF1, ZC3H12A, ZNFX1

Set: Hepadnavirus infection
